Compound: L-873724
Species: Homo sapiens
Database: DSigDB
Evidence: Therapeutic Target Database

Inhibitor (4):
- CTSB (cathepsin B)
- CTSK (cathepsin K)
- CTSL (cathepsin L)
- CTSS (cathepsin S)
